abnormal head morphology
Xenopus laevis, Xenbase phenotype annotations

Any unspecified morphological anomaly of the head, such as, for example, abnormal shape or colour.

Identifier: XPO:0101634
Synonyms: abnormal morphology of head

Genes whose perturbation gives this phenotype (49):
- nog4.S (noggin 4 S homeolog): morpholino injection PMID:26973133
- fzd7.S (frizzled class receptor 7 S homeolog): morpholino injection PMID:23562607
- eps15l1.L (epidermal growth factor receptor pathway substrate 15-like 1 L homeolog): mRNA injection PMID:22724065; morpholino injection PMID:22724065
- smad2.S (SMAD family member 2 S homeolog): mRNA injection PMID:15496439
- ras-dva1.S (ras-related protein ras-dva S homeolog): morpholino injection PMID:16670431
- pias4.S (protein inhibitor of activated STAT 4 S homeolog): mRNA injection PMID:15496439
- tp53rk.S (TP53 regulating kinase S homeolog): morpholino injection PMID:36116039
- lhx1.L (LIM homeobox 1 L homeolog): morpholino injection PMID:21215263
- clk1.L (CDC like kinase 1 L homeolog): morpholino injection PMID:33230114
- abl2.L (ABL proto-oncogene 2, non-receptor tyrosine kinase L homeolog): morpholino injection PMID:22305799
- sdc4.S (syndecan 4 S homeolog): morpholino injection PMID:27235146
- nav2.L (neuron navigator 2 L homeolog): CRISPR PMID:38152138
- ras-dva1.L (ras-related protein ras-dva L homeolog): morpholino injection PMID:16670431
- atp6v0c.S (ATPase, H+ transporting, lysosomal 16kDa, V0 subunit c S homeolog): mRNA injection PMID:21761475
- atp6v0c.L (ATPase, H+ transporting, lysosomal 16kDa, V0 subunit c L homeolog): mRNA injection PMID:21761475
- lhx1.S (LIM homeobox 1 S homeolog): morpholino injection PMID:21215263
- gsc.L (goosecoid homeobox L homeolog): morpholino injection PMID:21215263
- nog.L (noggin L homeolog): mRNA injection PMID:26973133
- smad2.L (SMAD family member 2 L homeolog): mRNA injection PMID:15496439
- otx2.L (orthodenticle homeobox 2 L homeolog): morpholino injection PMID:21215263
- gsc.S (goosecoid homeobox S homeolog): morpholino injection PMID:21215263
- aldh1a2.L (aldehyde dehydrogenase 1 family member A2 L homeolog): morpholino injection PMID:22405964
- cav1.L (caveolin 1 L homeolog): morpholino injection PMID:33020520
- eps15l1.S (epidermal growth factor receptor pathway substrate 15-like 1 S homeolog): mRNA injection PMID:22724065; morpholino injection PMID:22724065
- kcp.L (kielin/chordin-like protein L homeolog): mRNA injection PMID:31490923
- rbm38.L (RNA binding motif protein 38 L homeolog): mRNA injection PMID:22261149
- pnhd.L (pinhead L homeolog): mRNA injection PMID:32859582
- otx2.S (orthodenticle homeobox 2 S homeolog): morpholino injection PMID:21215263
- cav1.S (caveolin 1 S homeolog): morpholino injection PMID:33020520
- tmem79.L (transmembrane protein 79 L homeolog): morpholino injection PMID:32924931
- mycn.S (MYCN proto-oncogene, bHLH transcription factor S homeolog): morpholino injection PMID:21465669
- aldh1a2.S (aldehyde dehydrogenase 1 family member A2 S homeolog): morpholino injection PMID:22405964
- nog4.L (noggin 4 L homeolog): morpholino injection PMID:26973133
- otud3.L (OTU deubiquitinase 3 L homeolog): morpholino injection PMID:36503125
- rmnd5a.L (required for meiotic nuclear division 5 homolog A L homeolog): morpholino injection PMID:35543155
- mycn.L (MYCN proto-oncogene, bHLH transcription factor L homeolog): morpholino injection PMID:21465669
- asxl3.L (ASXL transcriptional regulator 3 L homeolog): morpholino injection PMID:32132929
- abl2.S (ABL proto-oncogene 2, non-receptor tyrosine kinase S homeolog): morpholino injection PMID:22305799
- rmnd5a.S (required for meiotic nuclear division 5 homolog A S homeolog): morpholino injection PMID:35543155
- fzd7.L (frizzled class receptor 7 L homeolog): morpholino injection PMID:23562607
- nav2.S (neuron navigator 2 S homeolog): CRISPR PMID:38152138
- sdc4.L (syndecan 4 L homeolog): morpholino injection PMID:27235146
- rbm38.S (RNA binding motif protein 38 S homeolog): mRNA injection PMID:22261149
- myc.S (MYC proto-oncogene, bHLH transcription factor S homeolog): morpholino injection PMID:21465669
- myc.L (MYC proto-oncogene, bHLH transcription factor L homeolog): morpholino injection PMID:21465669
- tmem79.S (transmembrane protein 79 S homeolog): morpholino injection PMID:32924931
- cd38.L (CD38 molecule L homeolog): morpholino injection PMID:22223651
- pias4.L (protein inhibitor of activated STAT 4 L homeolog): mRNA injection PMID:15496439
- nog.S (noggin S homeolog): mRNA injection PMID:26973133
